microRNA set: Atat1
Species: Mus musculus
Database: miEAA, miRTarBase mature

microRNAs (1):
- mmu-miR-124-3p
